GO term: negative regulation of abscisic acid-activated signaling pathway
Species: Arabidopsis thaliana
Database: Gene Ontology annotations
Description: Any process that stops, prevents, or reduces the frequency, rate or extent of abscisic acid (ABA) signaling.
Identifier: GO:0009788
Synonyms: down regulation of abscisic acid mediated signaling; down-regulation of abscisic acid mediated signaling; downregulation of abscisic acid mediated signaling; negative regulation of abscisic acid mediated signalling
Parent terms: is a regulation of abscisic acid-activated signaling pathway; is a negative regulation of signal transduction; is a negative regulation of cellular response to alcohol
Regulates: negatively regulates abscisic acid-activated signaling pathway
Aspect: biological process
Evidence codes: IBA biological aspect of ancestor; IDA direct assay; IEA electronic annotation; IGI genetic interaction; IMP mutant phenotype; NAS non-traceable author statement; TAS traceable author statement

Genes annotated directly (60):
- ABI1 (Protein phosphatase 2C family protein): acts upstream of or within, IMP PMID:16614222 | involved in, IGI with DOR PMID:18835996; IMP PMID:26443375; IBA
- ABR1 (Integrase-type DNA-binding superfamily protein): acts upstream of or within, IMP PMID:16227468
- AIP2 (RING/U-box superfamily protein): acts upstream of or within, IMP PMID:15998807 | involved in, IMP PMID:15998807; IBA
- ASG2 (transducin family protein / WD-40 repeat family protein): involved in, IMP PMID:26147561
- AT1G20110 (RING/FYVE/PHD zinc finger superfamily protein): involved in, IMP PMID:27495812
- AT2G25760 (Protein kinase family protein): acts upstream of or within, IGI with AT3G03940, AT3G13670 PMID:29505832
- AT2G26130 (RING/U-box protein with C6HC-type zinc finger): involved in, IMP PMID:25330042
- AT3G03940 (Protein kinase family protein): acts upstream of or within, IGI with AT2G25760, AT5G18190 PMID:29505832
- AT3G26000 (Ribonuclease inhibitor): acts upstream of or within, IMP PMID:26386272
- AT5G01860 (C2H2 and C2HC zinc fingers superfamily protein): involved in, IEA; IBA
- AT5G10970 (C2H2 and C2HC zinc fingers superfamily protein): involved in, IEA
- AT5G11310 (Pentatricopeptide repeat (PPR) superfamily protein): acts upstream of or within, IMP PMID:25005137
- AT5G18190 (Protein kinase family protein): acts upstream of or within, IGI with AT2G25760, AT3G03940 PMID:29505832
- AT5G22090 (FAF-like protein (DUF3049)): acts upstream of or within, IGI with HAB1, ABI1, ABI2 PMID:29618630; IGI with SNRK2.2, SNRK2.3 PMID:29618630; IMP PMID:29618630 | involved in, IBA
- AT5G41560 (DET1 complexing ubiquitin ligase): acts upstream of or within, IMP PMID:24563205
- AT5G58950 (Protein kinase superfamily protein): involved in, IMP PMID:34282011
- AT5G66070 (RING/U-box superfamily protein): acts upstream of or within, IMP PMID:29947951 | involved in, IBA
- ATAF1 (NAC (No Apical Meristem) domain transcriptional regulator superfamily protein): acts upstream of or within, IMP PMID:18694460
- ATSTE14B (Isoprenylcysteine carboxyl methyltransferase (ICMT) family): acts upstream of or within, NAS PMID:12472689
- CIPK15 (CBL-interacting protein kinase 15): acts upstream of or within, IMP PMID:12194854
- CPL3: involved in, IMP PMID:16905668
- CPN20 (chaperonin 20): involved in, IMP PMID:23783410
- DOR (F-box and associated interaction domains-containing protein): involved in, IGI with ABI1 PMID:18835996; IMP PMID:18835996
- DWA1 (DWD (DDB1-binding WD40 protein) hypersensitive to ABA 1): involved in, IMP PMID:20525848
- DWA2 (DWD (DDB1-binding WD40 protein) hypersensitive to ABA 2): involved in, IMP PMID:20525848
- EDR1 (Protein kinase superfamily protein): involved in, IMP PMID:18815384
- ERA1 (Prenyltransferase family protein): acts upstream of or within, IMP PMID:16045476 | involved in, IMP PMID:26147561; IBA
- FER (Malectin/receptor-like protein kinase family protein): involved in, IMP PMID:22908257
- FLDH (NAD(P)-binding Rossmann-fold superfamily protein): acts upstream of or within, IMP PMID:20807998
- FTA (farnesyltransferase A): acts upstream of or within, IMP PMID:15128936
- GCR1 (G-protein-coupled receptor 1): involved in, IMP PMID:15155892
- HAI1 (PP2C protein (Clade A protein phosphatases type 2C)): acts upstream of or within, IGI with PP2CA PMID:22198272 | involved in, IEA
- HAI2 (highly ABA-induced PP2C protein 2): acts upstream of or within, IMP PMID:23378449 | involved in, IEA
- HAI3 (highly ABA-induced PP2C protein 3): involved in, IEA
- HB6 (homeobox protein 6): acts upstream of or within, IMP PMID:12065416
- HHP1 (heptahelical transmembrane protein1): involved in, IMP PMID:19286917
- HK5 (histidine kinase 5): involved in, IMP PMID:17202180
- HRS1: involved in, IMP PMID:22545134
- IOS1 (Leucine-rich repeat protein kinase family protein): acts upstream of or within, IMP PMID:25274985
- KEG (protein kinases;ubiquitin-protein ligase): acts upstream of or within, IMP PMID:20682837 | involved in, IBA
- KNU (C2H2 and C2HC zinc fingers superfamily protein): involved in, IEA
- LATE (C2H2-like zinc finger protein): involved in, IEA; IBA
- PGGT-I (Prenyltransferase family protein): acts upstream of or within, TAS PMID:16183844
- PKL (chromatin remodeling factor CHD3 (PICKLE)): acts upstream of or within, IMP PMID:17892443
- PP2A-2 (protein phosphatase 2A-2): involved in, IMP PMID:17617176
- PP2CA (protein phosphatase 2CA): acts upstream of or within, IMP PMID:16339800; IMP PMID:16361522 | involved in, IEA
- RAC10 (RAC-like 10): acts upstream of or within, IDA PMID:22251383 | involved in, IEA
- RAS1 (RESPONSE TO ABA AND SALT 1): involved in, IMP PMID:20212128; IBA
- ROP10 (RHO-related protein from plants 10): acts upstream of or within, TAS PMID:12417701 | involved in, IEA
- RUG3 (Regulator of chromosome condensation (RCC1) family protein): involved in, IMP PMID:28613105
- STE14A (S-isoprenylcysteine O-methyltransferase): acts upstream of or within, NAS PMID:12472689
- TMAC2 (AFP2 (ABI five-binding protein 2) family protein): acts upstream of or within, IMP PMID:17195036
- YY1 (zinc finger (C2H2 type) family protein): involved in, IMP PMID:26961720
- ZFP1 (zinc-finger protein 1): involved in, IMP PMID:24808098; IEA; IBA
- ZFP2 (zinc finger protein 2): involved in, IEA; IBA
- ZFP3 (zinc finger protein 3): involved in, IMP PMID:24808098; IEA; IBA
- ZFP4 (zinc finger protein 4): involved in, IMP PMID:24808098; IEA; IBA
- ZFP6 (zinc finger protein 6): involved in, IMP PMID:24808098
- ZFP7 (zinc finger protein 7): involved in, IMP PMID:24808098; IBA
- ZFP8 (zinc finger protein 8): involved in, IMP PMID:24808098

Genes annotated directly: involved in, IBA (8):
- ABI2 (Protein phosphatase 2C family protein)
- AT2G24480 (Zinc finger, C3HC4 type (RING finger) family protein)
- AT5G05120 (C2H2 and C2HC zinc fingers superfamily protein)
- AT5G27880 (C2H2 and C2HC zinc fingers superfamily protein)
- AT5G54340 (C2H2 and C2HC zinc fingers superfamily protein)
- AT5G54350 (C2H2-type zinc finger protein)
- AT5G54360 (C2H2-like zinc finger protein)
- ZW2 (transcription factor-like protein)
